Organism: Mus musculus
Source: Mouse Genome Informatics, Mammalian Phenotype annotations of single-gene genotypes

Genes whose perturbation gives this phenotype (3):
- Aldh7a1 (aldehyde dehydrogenase family 7, member A1): Aldh7a1<tm1d(EUCOMM)Hmgu>/Aldh7a1<tm1d(EUCOMM)Hmgu> PMID:32969477
- Maf1 (MAF1 homolog, negative regulator of RNA polymerase III): Maf1<tm1.1Lnh>/Maf1<tm1.1Lnh> PMID:25934505
- Prodh (proline dehydrogenase): Prodh<m1Kara>/Prodh<m1Kara> PMID:10192398

Further genes annotated to more specific terms (1):
Whamm

Phenotype: increased proline level
higher than normal concentration of proline and its metabolic derivatives, derived from the amino acid L-glutamate
Identifier: MP:0020237
Parent terms: is a increased amino acid level; is a abnormal proline level
Child terms with annotated genes: prolinuria (1); increased circulating proline level (1)
